nuclear pore inner ring
Aspergillus nidulans FGSC A4, Gene Ontology annotations

A subcomplex of the nuclear pore complex (NPC) that forms the inner rings of the core scaffold, a lattice-like structure that gives the NPC its shape and strength. In S. cerevisiae, the two inner rings are each composed of Nup192p, Nup188p, Nup170p and Nup157p. In vertebrates, the two inner rings are each composed of Nup205, Nup188 and Nup155. Components are arranged in 8-fold symmetrical 'spokes' around the central transport channel. A single 'spoke', can be isolated and is sometimes referred to as the Nup170 complex.

Identifier: GO:0044611
Synonyms: Nup170 complex
Parent terms: is a nuclear protein-containing complex; part of nuclear pore
Aspect: cellular component
Evidence codes: IBA biological aspect of ancestor; IEA electronic annotation

Genes annotated directly (3):
- ANIA_10002 (nuclear pore complex Nup192/Nup205 family protein): part of, IBA
- ANIA_10112 (nucleoporin): part of, IBA
- ANIA_06738 (protein nup170): part of, IBA; IEA
